Organism: Bos taurus
Source: Gene Ontology annotations
Aspect: molecular function
Evidence codes: IEA electronic annotation

Genes annotated directly (3):
- SLC12A3 (solute carrier family 12 member 3): enables, IEA
- SLC6A1 (solute carrier family 6 member 1): enables, IEA
- SLC6A2 (solute carrier family 6 member 2): enables, IEA

Further genes annotated to more specific terms (11):
SLC18A2, SLC12A2, SLC12A1, SLC6A3, E1BHC0, SLC6A8, SLC6A11, SLC6A13, SLC6A12, SLC6A6, SLC6A4

GO term: sodium:chloride symporter activity
Enables the transfer of a solute or solutes from one side of a membrane to the other according to the reaction: Na+(out) + Cl-(out) = Na+(in) + Cl-(in).
Identifier: GO:0015378
Parent terms: is a monoatomic anion:sodium symporter activity; is a chloride:monoatomic cation symporter activity
Child terms with annotated genes: dopamine:sodium symporter activity (2); gamma-aminobutyric acid:sodium:chloride symporter activity (6); norepinephrine:sodium symporter activity (1); serotonin:sodium:chloride symporter activity (2); sodium:potassium:chloride symporter activity (3); neutral L-amino acid:sodium:chloride symporter activity (1)
